# chemical compound accumulation: decreased (phosphorus(1+))

Organism: Saccharomyces cerevisiae S288C
Source: Saccharomyces Genome Database phenotype annotations

Genes whose perturbation gives this phenotype (43):
- VTC4 (Vtc4p): null, systematic mutation set PMID:23151179
- INO1 (inositol-3-phosphate synthase INO1): null, systematic mutation set PMID:23151179
- YCL007C: null, systematic mutation set PMID:23151179
- VMA10 (H(+)-transporting V1 sector ATPase subunit G): null, systematic mutation set PMID:23151179
- VAM3 (SNAP receptor VAM3): null, systematic mutation set PMID:23151179
- TEF4 (translation elongation factor EF1B gamma): null, systematic mutation set PMID:23151179
- VTC1 (Vtc1p): null, systematic mutation set PMID:23151179
- VPS54 (Vps54p): null, systematic mutation set PMID:23151179
- CSG2 (mannosylinositol phosphorylceramide synthase regulatory subunit): null, systematic mutation set PMID:23151179
- YPR099C (uncharacterized protein): null, systematic mutation set PMID:23151179
- ADK1 (adenylate kinase ADK1): null, systematic mutation set PMID:23151179
- SNF2 (SWI/SNF catalytic subunit SNF2): null, systematic mutation set PMID:23151179
- VMA2 (H(+)-transporting V1 sector ATPase subunit B): null, systematic mutation set PMID:23151179
- TPD3 (protein phosphatase 2A structural subunit TPD3): null, systematic mutation set PMID:23151179
- VMA21 (Vma21p): null, systematic mutation set PMID:23151179
- VMA16 (H(+)-transporting V0 sector ATPase subunit c''): null, systematic mutation set PMID:23151179
- VMA7 (H(+)-transporting V1 sector ATPase subunit F): null, systematic mutation set PMID:23151179
- YGL007C-A (uncharacterized protein): null, systematic mutation set PMID:23151179
- VMA8 (H(+)-transporting V1 sector ATPase subunit D): null, systematic mutation set PMID:23151179
- VMA13 (H(+)-transporting V1 sector ATPase subunit H): null, systematic mutation set PMID:23151179
- VPS35 (retromer subunit VPS35): null, systematic mutation set PMID:23151179
- THP1 (Thp1p): null, systematic mutation set PMID:23151179
- MHF2 (Mhf2p): null, systematic mutation set PMID:23151179
- KTI11 (Kti11p): null, systematic mutation set PMID:23151179
- ELO3 (fatty acid elongase ELO3): null, systematic mutation set PMID:23151179
- VMA22 (Vma22p): null, systematic mutation set PMID:23151179
- SAC7 (GTPase-activating protein SAC7): null, systematic mutation set PMID:23151179
- YOR331C: null, systematic mutation set PMID:23151179
- VMA11 (H(+)-transporting V0 sector ATPase subunit c'): null, systematic mutation set PMID:23151179
- YKL118W: null, systematic mutation set PMID:23151179
- RPL14A (60S ribosomal protein eL14 RPL14A): null, systematic mutation set PMID:23151179
- VPS34 (phosphatidylinositol 3-kinase VPS34): null, systematic mutation set PMID:23151179
- SAC3 (Sac3p): null, systematic mutation set PMID:23151179
- VPS16 (tethering complex subunit VPS16): null, systematic mutation set PMID:23151179
- VAM10 (Vam10p): null, systematic mutation set PMID:23151179
- VMA3 (H(+)-transporting V0 sector ATPase subunit c): null, systematic mutation set PMID:23151179
- KCS1 (inositol polyphosphate kinase KCS1): null, systematic mutation set PMID:23151179
- YJL175W: null, systematic mutation set PMID:23151179
- VMA6 (H(+)-transporting V0 sector ATPase subunit d): null, systematic mutation set PMID:23151179
- GET2 (GET complex subunit GET2): null, systematic mutation set PMID:23151179
- VMA1 (H(+)-transporting V1 sector ATPase subunit A): null, systematic mutation set PMID:23151179
- VPH2 (Vph2p): null, systematic mutation set PMID:23151179
- VMA5 (H(+)-transporting V1 sector ATPase subunit C): null, systematic mutation set PMID:23151179

Parent terms: is a chemical compound accumulation: decreased
